Organism: Homo sapiens
Source: Comparative Toxicogenomics Database

Marker or mechanism genes (16):
- SCN4A (sodium voltage-gated channel alpha subunit 4): PMID 12766226
- SNAP25 (synaptosome associated protein 25): OMIM 616330
- AGRN (agrin): OMIM 615120
- DPAGT1 (dolichyl-phosphate N-acetylglucosaminephosphotransferase 1): OMIM 614750
- SLC18A3 (solute carrier family 18 member A3): OMIM 617239
- SYT2 (synaptotagmin 2): OMIM 616040
- GFPT1 (glutamine--fructose-6-phosphate transaminase 1): PMID 29905857
- ALG14 (ALG14 UDP-N-acetylglucosaminyltransferase subunit): OMIM 616227
- CHRND (cholinergic receptor nicotinic delta subunit): OMIM 616321
- LRP4 (LDL receptor related protein 4): OMIM 616304
- CHRNB1 (cholinergic receptor nicotinic beta 1 subunit): OMIM 616313
- SLC5A7 (solute carrier family 5 member 7): OMIM 617143
- PREPL (prolyl endopeptidase like): OMIM 616224
- ALG2 (ALG2 alpha-1,3/1,6-mannosyltransferase): OMIM 616228
- CHRNG (cholinergic receptor nicotinic gamma subunit): PMID 16826520
- COL13A1 (collagen type XIII alpha 1 chain): OMIM 616720

Disease: Myasthenic Syndromes, Congenital
Identifier: MESH:D020294
